Organism: Mus musculus
Source: Gene Ontology annotations
Aspect: biological process
Evidence codes: IEA electronic annotation; ISO sequence orthology; ISS sequence or structural similarity

Genes annotated directly (2):
- Nectin2 (nectin cell adhesion molecule 2): involved in, IEA; ISO
- Gas6 (growth arrest specific 6): involved in, ISS; IEA; ISO

Genes annotated directly: involved in, ISO (5):
- BC051665 (cDNA sequence BC051665)
- Cts8 (cathepsin 8)
- Cts3 (cathepsin 3)
- Ctsj (cathepsin J)
- Ctsm (cathepsin M)

GO term: fusion of virus membrane with host plasma membrane
Fusion of a viral membrane with the host cell membrane during viral entry. Results in release of the virion contents into the cytoplasm.
Identifier: GO:0019064
Synonyms: viral envelope fusion with host cell membrane; viral envelope fusion with host membrane; viral envelope fusion with host plasma membrane
Parent terms: is a membrane fusion involved in viral entry into host cell; is a membrane fusion
